# SREK1IP1

Organism: Homo sapiens
Source: miEAA, NPInter mature

microRNAs (7):
- hsa-miR-100-5p
- hsa-miR-183-3p
- hsa-miR-335-3p
- hsa-miR-4458
- hsa-miR-4500
- hsa-miR-665
- hsa-miR-98-5p
